Relations of Homo sapiens UCN in curated interaction databases, through Pathway Commons

UCN interacts with CRH (IntAct) [PMID 20966082]; CRHBP (BioGRID/HPRD) [PMID 8612563]; CRHR1 (IntAct/BioGRID/HPRD) [PMID 8612563, 9423932, 20966082]; CRHR2 (IntAct/HPRD) [PMID 8612563, 20966082]; DDX39A (BioGRID) [PMID 32393512]; LEP (HPRD) [PMID 12535698].